Organism: Mus musculus
Source: miEAA, miRTarBase mature

microRNAs (15):
mmu-miR-466b-3p, mmu-miR-26a-5p, mmu-miR-5098, mmu-miR-466m-3p, mmu-miR-1b-5p, mmu-miR-324-3p, mmu-miR-362-3p, mmu-miR-466c-3p, mmu-miR-466o-3p, mmu-miR-223-3p, mmu-miR-466i-3p, mmu-miR-329-3p, mmu-miR-466p-3p, mmu-miR-3057-5p, mmu-miR-466f-3p

microRNA set: Slc25a46
